amino acid transport
Xenopus laevis, Gene Ontology annotations

The directed movement of amino acids, organic acids containing one or more amino substituents, into, out of or within a cell, or between cells, by means of some agent such as a transporter or pore.

Identifier: GO:0006865
Parent terms: is a transport
Child terms with annotated genes: amino acid transmembrane transport (26); acidic amino acid transport (16); basic amino acid transport (2); neutral amino acid transport (10); L-amino acid transport (22); gamma-aminobutyric acid transport (1); ornithine transport (2)
Aspect: biological process
Evidence codes: IEA electronic annotation

Genes annotated directly: acts upstream of or within, IEA (14):
slc3a2.L, slc3a2.S, slc7a1.L, slc7a1.S, slc7a11.L, slc7a11.S, slc7a2.2.L, slc7a2.L, slc7a2.S, slc7a3.L, slc7a5.L, slc7a5.S, slc7a8.L, slc7a8.S

Further genes annotated to more specific terms (22):
ttyh1.S, slc1a6.S, ctns.L, slc1a5.L, slc25a29.S, ttyh3.S, lrrc8e.L, slc25a29.L, slc1a7.S, slc17a7.S, slc32a1.S, ttyh1.L, slc7a13.S, slc38a7.L, slc1a3.L, slc1a7.L, slc1a3.S, slc1a5.S, ttyh2.S, slc1a6.L, slc1a2.L, slc7a6.L
